Gene list: Sleep
Species: Homo sapiens
Database: Enrichr library PhenGenI Association 2021
Set type: genes mapped to variants associated with a trait
Resource: https://www.ncbi.nlm.nih.gov/gap/phegeni

Genes (463):
TOMM20 DAPK1 ARHGAP11A L3MBTL4 MAGEC2 TENM4 UBBP1 LINC01550 PDE4D OPHN1 MIR548AD SLC26A7 FGGY LOC101929507 ITPK1 YIPF7 HELT DMRT2 SNRPBP1 AKAP6 ATF7IP2 ZNF516 ZNF626 MYOM1 HSPA12A
TMEM132B SP100 MIR3122 TMEM196 NUDCD1 SPANXN4 RPL21P75 FAM3D HRH2 LOC101929577 ARHGEF28 AEN VN1R79P RPL9P19 F13A1 CKS1BP5 CCT6B SPTLC3 RPL6P12 TCF15 COL9A1 NRF1 PNMA8A RNA5SP215 NREP-AS1
RNA5SP181 HAS2-AS1 ILF2P2 CBLB ERCC4 AK5 ACVR1 CD180 PGAM1P1 CNBD1 MIR1321 LINC01358 KRABD1 PRSS38 IMPDH1P11 APOOP5 RGS6 MTND2P7 LAMA2 IPO5 VTA1 INCA1 SPTA1 RPL21P16 SAMD5
RPL18P8 VGLL2 COXFA4 RBMS3 RPL7AP61 CCBE1 THSD7B IL21-AS1 FBN2 MAP9 PKNOX2 GRM6 RPS27AP11 RPS11P1 LOC283575 ASB3 CDH18 TENM2 RANBP3L PRKCB KIF1C RPL9P23 HSD52 MRPS36P5 MYO18A
PATJ CDH4 EPB41L4A NALCN COL4A1 UBA52P7 RNY4P16 SLC25A5P2 RPS3AP24 PTP4A1P4 VDAC1P7 POC1B ADCY1 HNRNPA1P4 DTD1 SASH1 OPCML CUX2P1 MAGI2 LINC00609 RPL12P5 SPCS3 NSMCE1 LOC101928135 EYA1
MIR4431 NXPH1 HSPA8P8 DEFB127 TNFRSF21 ARL15 ZNF454 PRP4K PTPRT CNKSR4P KCTD8 LOC101927849 SLC9A9 ECE1 TPT1P13 TRHR MIR4455 SAMD4A JUN-DT EIF2S2P7 MALRD1 KCNN2 FRAS1 NRN1 CSNK2A1
CDC14C FAM107B PLPPR5 ZFAT SOCS6 HDDC2 LOC101929526 RPL17P6 SLC9A2 VAV3 ZWINT RNA5SP30 CNTN4 RAPGEF5 RPL18P7 PLLP LOC643542 TLN2 HMGB1P18 SEC16B SCN8A MMP20 RXFP1 MIR4445 EPB41L3
FGF7P1 MIR3666 OR10R3P UBE2CP1 ERC2 MRPS16P1 ENC1 ANKS1B GTSCR1 MEIS1 GRIK1 CTAGE16P EIF4BP4 BRINP2 LINC00615 MESTP2 DPYSL3 TENT5A ZBTB10 TBPL1 RPS3AP23 PGBD4P8 SOCS5P5 CPLX2 HLF
MRPS36P3 LINC00470 GPC6 RCC1 LINC01299 GRM1 LINC01080 LINC01242 TMEM144 PTCHD1-AS TNIK VEGFC FOXO6 FCF1P3 RHBDD1 STARD4-AS1 RBFOX1 LMBRD1 SMIM21 VRK2 VEZF1P1 HDAC9 HDX C1orf87 PIWIL3
TGFBR2 FABP5 RPL7P20 RPS27AP14 MYO9B ACTBL2 RNA5SP337 RNA5SP45 PIN1 COX6CP6 RBMX2P4 MIR924HG ENO4 RPL18P5 LRRC4C LINC00844 ALKAL2 OSMR-DT PPP2R5A COL28A1 PDC HNRNPA3P13 BTBD3 CACNA1C H3-5
MSRB2 LOC101928475 RPS5P5 GLYR1 GASK1A TMEM18 LOC101927587 RPL6P16 BIN2P1 FOXP2 TRPA1 DDRGK1 SFTA1P TRE-CTC9-1 RPLP0P9 LOC100287944 RGS16 RBFOX3 ME2P1 STON2 GRM7-AS3 METTL4 RPL3P12 FABP5P10 HABP2
PIRAT1 ARMH4 LINC01122 LOC101928505 HLCS FUT9 FHIT CLEC19A OFCC1 REEP1 DLGAP1 MRPL2P1 AFF2 DEFB128 RPL3P8 HSP90AB2P DRD1 DUSP6 PPP2R2B RND3 RELN MIR4465 POF1B NAT1 MRPS36P1
LOC101927400 NBPF22P MYRIP PA2G4P2 LINC00618 CASC18 ADH5P2 VAPA DSCAM NCOA7 FXN ZNF863P ADGRF1 CDH13 TRPS1 LINC01020 RPSAP29 PBX2P1 FGF12 ASS1P9 ARHGAP30 PTGS2 MB21D2 CCDC8 ESRRG
CENPC DEFB1 CACNA2D3 RPLP2P4 EPB41 PELI2 LINC01581 ST8SIA2 RPL21P17 TMEM132E TANC1 UFL1 POLR1F RPS23P3 IGF1R GNAI1 ORC5 RNA5SP156 RPL21P64 PRL RPL7AP56 FOXN3 ANO5 LYZL4 TXNDC2
ICA1 DEFA6 LOC101927066 PTGDR CCDC192 CTNNA3 GPATCH2 FLJ16171 OBI1-AS1 VWC2 NR3C1 HEY2 IRX1 PBX1 LINC00382 TUSC1 YTHDC2 MPHOSPH6 SLC35F4 LINC00845 LOC101928816 MRPS17P3 CPQ RPL12P40 SNX7
HSPD1P15 MSC-AS1 MIR3144 ZMYM4 TMEM26 TBX3 SOX2-OT SPATA8 MIR3976HG IZUMO3 NKX2-1-AS1 HCRTR2 SLC28A3 NAALADL2 BNIP3P3 RBMS3-AS2 NFU1P2 RNA5SP87 TMC5 AR PMP2 EBF3 CBLN2 LOC101927159 PSMC1P3
PRIMA1 SHISA9 ING3 HCG20 RPL17P25 RNA5SP304 PIGZ MIR548AV IMMP2L MIR9-2HG RPS27P21 LRP1B CSMD1 TMEM45B STXBP4 MTND5P9 GAPDHP21 LCORL CDC42EP3 MIR548F1 LIN28AP3 LMAN1 MTRNR2L5 UPP2 ADAMTS14
SMYD1 MRPS35P1 C1GALT1 LINC00923 MMADHC ANXA2 RPL26P21 SLC2A13 NKAIN2 SORCS1 ENPP6 PTN TCF21 RNF19A ZNF486 MTPN OTOG DRD2 NTM-IT STEAP1B RPS29P13 FBXO15 ASS1P10 KLHL29 HDGFL1
OR10R2 RPS2P6 RPS27P20 FAM133CP GNPATP FERD3L NMBR NACAP2 UQCRHP4 NEK1 RALYL LINC00243 MIR4634
